Compound: PD217221
Species: Homo sapiens
Database: Probes & Drugs

Targets (6):
- CA9 (carbonic anhydrase 9): biochemical pActivity 7.4
- CA2 (carbonic anhydrase 2): biochemical pActivity 7.4
- CA4 (carbonic anhydrase 4): biochemical pActivity 7.19
- CA12 (carbonic anhydrase 12): biochemical pActivity 7.08
- CA5A (carbonic anhydrase 5A): biochemical pActivity 7.62
- CA1 (carbonic anhydrase 1): biochemical pActivity 7.09
